Organism: Mus musculus
Source: MSigDB 2026.2.Mm, WikiPathways

Members (87):
Abl1, Atm, Atr, Bub1, Bub1b, Bub3, Ccna1, Ccna2, Ccnb1, Ccnb2, Ccnb3, Ccnd2, Ccnd3, Ccne1, Ccne2, Ccnh, Cdc14a, Cdc14b, Cdc20, Cdc25a, Cdc25b, Cdc25c, Cdc45, Cdc6, Cdc7,
Cdh1, Cdk1, Cdk2, Cdk4, Cdk6, Cdkn1a, Cdkn1b, Cdkn2a, Chek1, Chek2, Dbf4, E2f1, E2f2, E2f3, E2f4, E2f5, E2f6, Ep300, Espl1, Gadd45a, Gsk3b, Hdac1, Hdac2, Hdac3, Hdac4,
Hdac5, Hdac6, Hdac7, Mad1l1, Mad2l1, Mad2l2, Mcm2, Mcm3, Mcm4, Mcm5, Mcm6, Mcm7, Mdm2, Mpeg1, Orc1, Orc2, Orc3, Orc4, Orc5, Orc6, Pcna, Pkmyt1, Plk1, Prkdc, Pttg1,
Rb1, Rbl1, Skp2, Smad3, Smad4, Smc1b, Tbc1d8, Tfdp1, Tgfb1, Trp53, Wee1, Ywhag

Gene list: WP_CELL_CYCLE
Cell cycle
Exact source: WP190
